Gene set: Glyceraldehyde
Species: Homo sapiens
Database: Harmonizome dataset HMDB Metabolites of Enzymes
Description: An aldotriose comprising propanal having hydroxy groups at the 2- and 3-positions. It plays role in the formation of advanced glycation end-products (AGEs), a deleterious accompaniment to ageing. (Chemical Entities of Biological Interest Ontology, CHEBI_5445)
Link: http://www.hmdb.ca/metabolites/HMDB01051
Set type: metabolite
Association: protein-metabolite associations by manual literature curation
Measurement: association by literature curation

Genes (12):
- AKR1A1 (aldo-keto reductase family 1 member A1)
- AKR1B1 (aldo-keto reductase family 1 member B)
- AKR1B10 (aldo-keto reductase family 1 member B10)
- ALDH1B1 (aldehyde dehydrogenase 1 family member B1)
- ALDH2 (aldehyde dehydrogenase 2 family member)
- ALDH3A2 (aldehyde dehydrogenase 3 family member A2)
- ALDH7A1 (aldehyde dehydrogenase 7 family member A1)
- ALDH9A1 (aldehyde dehydrogenase 9 family member A1)
- ALDOA (aldolase, fructose-bisphosphate A)
- ALDOB (aldolase, fructose-bisphosphate B)
- ALDOC (aldolase, fructose-bisphosphate C)
- TKFC (triokinase and FMN cyclase)
